# oxygen transport

Organism: Danio rerio
Source: Gene Ontology annotations
Aspect: biological process
Evidence codes: IBA biological aspect of ancestor; IEA electronic annotation; ISS sequence or structural similarity

The directed movement of oxygen (O2) into, out of or within a cell, or between cells, by means of some agent such as a transporter or pore.

Genes annotated directly (8):
- cygb1 (cytoglobin 1): involved in, IEA
- cygb2 (cytoglobin 2): involved in, IEA
- hbaa2 (hemoglobin, alpha adult 2): involved in, IEA
- hbae5 (hemoglobin, alpha embryonic 5): involved in, IEA; IBA
- hbba1 (hemoglobin, beta adult 1): involved in, IEA; ISS; IBA
- hbba2 (hemoglobin, beta adult 2): involved in, IEA; IBA
- mb (myoglobin): involved in, IEA; IBA
- ngb (neuroglobin): involved in, IBA

Identifier: GO:0015671
Parent terms: is a gas transport
